Organism: Schizosaccharomyces pombe
Source: Gene Ontology annotations
Aspect: molecular function
Evidence codes: EXP inferred from experiment; IEA electronic annotation

Genes annotated directly (1):
- mst1 (histone acetyltransferase, KAT5 family Mst1): enables, EXP PMID:29192674; IEA

GO term: peptide 2-hydroxyisobutyryltransferase activity
Catalysis of the reaction: 2-hydroxyisobutyryl-CoA + lysine in peptide = CoA + N-2-hydroxyisobutyryl-lysine-peptide.
Identifier: GO:0106226
Parent terms: is a acyltransferase activity, transferring groups other than amino-acyl groups
